Relations of Homo sapiens HMGA1 in MSigDB transcription factor motif sets, through Pathway Commons

HMGA1 controls expression of AAK1; AMOTL1; ANKRD11; ANKRD12; ANKRD28; AOC3; ARHGAP15; ARL3; ARL4C; ATP1B3; ATP5MC2; B3GNT7; B4GALT5; BATF; BCL11A; BCL6; BRINP3; BTBD10; C19orf18; C1orf116; C1orf21; C1orf54; CADM1; CALCRL; CAMKV.
HMGA1 controls expression of CAMSAP2; CAPZA3; CATSPERB; CD180; CD40; CDC27; CDC42SE1; CHMP1B; CHRNA9; CNIH2; CNKSR1; CNTN4; COPS7A; CSF3; CTNND1; CXCL10; DCHS2; DLL3; DOC2B; DONSON; DUSP6; ECEL1; EEF1B2; EIF1; EIF4G1.
HMGA1 controls expression of EN1; ERG; ESM1; ETV3; EVA1B; F13B; FASTKD2; FEV; FGF10; FGF8; FOXB1; FOXP1; FXYD2; GAD1; GAS7; GEN1; GPR171; GPR65; GRIK1; HAPLN2; HCN3; HECTD2; HNF1A; HNRNPC; HOXB4.
HMGA1 controls expression of HOXB6; HOXB8; HOXC4; HOXC6; HSPG2; HTR3B; ICAM1; IFT80; IGF2BP1; IKZF2; IKZF3; IL16; IL18RAP; IL1RN; IL22; IL24; INSM1; IRX5; JPT2; KCNAB1; KCNH7; KCTD15; KLF5; KLK9; KLKB1.
HMGA1 controls expression of KLRA1P; KLRC1; KLRC2; KLRC3; KRT72; KTN1; LEMD1; LIF; LINC00173; LINC00470; LMO3; LMO4; LRRTM4; LYVE1; MAB21L1; MAML2; MAP2K3; MAP2K6; MAP3K8; MAPK4; MAPK6; MBNL1; MDH1; MEF2D; MEIS1.
HMGA1 controls expression of MGLL; MIA; MIER3; MIR17HG; MLLT11; MOCOS; MON1A; MRC2; MSX1; MYBPC1; NCAM1; NDRG2; NDUFS1; NEDD4L; NEURL1; NFATC4; NFIX; NFKBIA; NIBAN1; NID2; NLK; NMU; NOS1; NPHP4; NTRK3.
HMGA1 controls expression of NXPH4; OBSCN; ONECUT1; OSMR; OTP; PAFAH1B1; PAN2; PCDH10; PDE4C; PDE4D; PEX5L; PHOX2B; PI4K2A; PITX2; PLAGL2; PLXDC2; PNKD; POFUT1; POLD3; POU2F1; PPM1B; PPP2R3A; PRICKLE1; PRR11; PRRG4.
HMGA1 controls expression of PTBP2; PTGIR; PTHLH; PTMS; PTPN22; RAB34; RASAL2; RBPJ; RELA; REM2; RFTN2; RIN2; RNF220; RNF26; RNF43; RPL23A; RRM1; SCAMP1; SFXN2; SH3BGR; SKA2; SLC1A7; SLC6A12; SLC7A1; SLITRK1.
HMGA1 controls expression of SMC4; SMC6; SMG6; SOX5; SP7; SRR; ST8SIA1; STIP1; STK32C; STMN1; STX16; TACC2; TAF5; TAFAZZIN; TEX2; TFAP2C; TGM7; TIAL1; TM6SF1; TMPRSS3; TNFSF18; TNFSF4; TP63; TSC22D1; UBE2E2.
HMGA1 controls expression of UBR3; USP2; VAC14; VAMP3; VGLL4; VIT; VN1R3; WAC; WNT10A; WNT9B; ZIC1; ZIC4; ZMYND8; ZNF263; ZNF654; ZNF675; ZPBP2.
HMGA1 has its expression controlled by ARNT; BACH1; CDC5L; E2F1; E2F4; EGR1; EGR2; EGR3; ELF2; ELK1; ETS1; ETS2; ETV7; GABPA; GABPB2; GFI1; HIF1A; JUN; LEF1; MAF; MAX [PMID 10891489]; MAZ; MTF1; MYC [PMID 10891489]; MYOD1.
HMGA1 has its expression controlled by PAX4; PAX6; RB1; SP1; SPZ1; STAT6; TCF3; TEAD1; TFDP1; TFDP2.